Organism: Homo sapiens
Source: Enrichr library Rummagene signatures
Set type: gene sets mined from supplementary tables of open-access papers
Resource: https://rummagene.com/

Labelled up (19):
- A1CF (APOBEC1 complementation factor)
- BMPR1B (bone morphogenetic protein receptor type 1B)
- CHRFAM7A (CHRNA7 (exons 5-10) and FAM7A (exons A-E) fusion)
- CHRNA7 (cholinergic receptor nicotinic alpha 7 subunit)
- CKM (creatine kinase, M-type)
- CUBN (cubilin)
- DUOX1 (dual oxidase 1)
- ENGASE (endo-beta-N-acetylglucosaminidase)
- HRH2 (histamine receptor H2)
- HS3ST3B1 (heparan sulfate-glucosamine 3-sulfotransferase 3B1)
- KITLG (KIT ligand)
- MTMR1 (myotubularin related protein 1)
- P4HA3 (prolyl 4-hydroxylase subunit alpha 3)
- SELP (selectin P)
- SEMA3C (semaphorin 3C)
- SLC11A2 (solute carrier family 11 member 2)
- SPR (sepiapterin reductase)
- TNNC1 (troponin C1, slow skeletal and cardiac type)
- TTN (titin)

Gene set: PMC4893630-srep27357-s3.xls-GO MF Up Regulated A2-Unnamed 8
Study: PMC4893630
